Phenotype: abnormal fear-related response
Species: Mus musculus
Database: Mouse Genome Informatics, Mammalian Phenotype annotations of single-gene genotypes
Description: altered emotional response related to anticipation of specific pain or danger
Identifier: MP:0003106
Synonyms: abnormal fear response
Parent terms: is a abnormal fear/anxiety-related behavior
Child terms with annotated genes: increased fear-related response (19); decreased fear-related response (48); slow extinction of fear memory (3); fast extinction of fear memory (7)

Genes whose perturbation gives this phenotype (2):
- Comt (catechol-O-methyltransferase): Comt<tm2(COMT)Xzho>/Comt<tm2(COMT)Xzho> PMID:24509724
- Tlr3 (toll-like receptor 3): Tlr3<tm1Flv>/Tlr3<tm1Flv> PMID:20713712

Further genes annotated to more specific terms (73):
- Il33 (interleukin 33)
- Otc (ornithine transcarbamylase)
- Begain (brain-enriched guanylate kinase-associated)
- Gtf2ird1 (general transcription factor II I repeat domain-containing 1)
- Kalrn (kalirin, RhoGEF kinase)
- Cdk5r1 (cyclin dependent kinase 5, regulatory subunit 1)
- Il6 (interleukin 6)
- Plppr5 (phospholipid phosphatase related 5)
- Phf8 (PHD finger protein 8)
- Arx (aristaless related homeobox)
- Fyn (Fyn proto-oncogene, Src family tyrosine kinase)
- Lypd1 (Ly6/Plaur domain containing 1)
- Shank3 (SH3 and multiple ankyrin repeat domains 3)
- Nps (neuropeptide S)
- Pten (phosphatase and tensin homolog)
- Faah (fatty acid amide hydrolase)
- Rnf180 (ring finger protein 180)
- Mecp2 (methyl CpG binding protein 2)
- Atp1a3 (ATPase, Na+/K+ transporting, alpha 3 polypeptide)
- Naglu (alpha-N-acetylglucosaminidase (Sanfilippo disease IIIB))
- Gm2a (GM2 ganglioside activator protein)
- Gabbr1 (gamma-aminobutyric acid type B receptor subunit 1)
- Camkmt (calmodulin-lysine N-methyltransferase)
- St3gal4 (ST3 beta-galactoside alpha-2,3-sialyltransferase 4)
- Arc (activity regulated cytoskeletal-associated protein)
- Septin14 (septin 14)
- Agtr2 (angiotensin II receptor, type 2)
- Disc1 (disrupted in schizophrenia 1)
- Git1 (GIT ArfGAP 1)
- Trpc5 (transient receptor potential cation channel, subfamily C, member 5)
- Thop1 (thimet oligopeptidase 1)
- Arid1b (AT-rich interaction domain 1B)
- Arsg (arylsulfatase G)
- Fxr2 (FMR1 autosomal homolog 2)
- Wfs1 (wolframin ER transmembrane glycoprotein)
- Slc9a5 (solute carrier family 9 (sodium/hydrogen exchanger), member 5)
- Trpa1 (transient receptor potential cation channel, subfamily A, member 1)
- Slc2a1 (solute carrier family 2 (facilitated glucose transporter), member 1)
- Ifng (interferon gamma)
- App (amyloid beta precursor protein)
- Vrk3 (vaccinia related kinase 3)
- Fmr1 (fragile X messenger ribonucleoprotein 1)
- Gabra1 (gamma-aminobutyric acid type A receptor subunit alpha 1)
- Maoa (monoamine oxidase A)
- Esr1 (estrogen receptor 1 (alpha))
- Kcnt1 (potassium channel, subfamily T, member 1)
- Grik2 (glutamate receptor, ionotropic, kainate 2 (beta 2))
- Rgsc1002
- Grin1 (glutamate receptor, ionotropic, NMDA1 (zeta 1))
- Adra1b (adrenergic receptor, alpha 1b)
- Skap2 (src family associated phosphoprotein 2)
- Shisa7 (shisa family member 7)
- Nr4a2 (nuclear receptor subfamily 4, group A, member 2)
- Tnc (tenascin C)
- Nr2f1 (nuclear receptor subfamily 2, group F, member 1)
- Sp4 (trans-acting transcription factor 4)
- Washc4 (WASH complex subunit 4)
- Tacr3 (tachykinin receptor 3)
- Htr2c (5-hydroxytryptamine (serotonin) receptor 2C)
- Bex3 (brain expressed X-linked 3)
- Ubr1 (ubiquitin protein ligase E3 component n-recognin 1)
- Vcp (valosin containing protein)
- Bace1 (beta-site APP cleaving enzyme 1)
- Map2 (microtubule-associated protein 2)
- Ryr3 (ryanodine receptor 3)
- Ptch1 (patched 1)
- Atp1a2 (ATPase, Na+/K+ transporting, alpha 2 polypeptide)
- Tmem35a (transmembrane protein 35A)
- Slitrk1 (SLIT and NTRK-like family, member 1)
- Atp6v1b2 (ATPase, H+ transporting, lysosomal V1 subunit B2)
- Chrnb2 (cholinergic receptor nicotinic beta 2 subunit)
- Abca2 (ATP-binding cassette, sub-family A member 2)
- Gabbr2 (gamma-aminobutyric acid type B receptor subunit 2)
